Disease: hereditary spastic paraplegia 7
Species: Homo sapiens
Database: Rat Genome Database disease ontology annotations
Description: A hereditary spastic paraplegia that is characterized by slowly progressive onset, usually between 18-60 years of age, and generally more severe spasticity and has material basis in mutation in the SPG7 gene on chromosome 16q24.
Identifier: DOID:0110816
Synonyms: autosomal recessive spastic paraplegia 7; hereditary spastic paraplegia, paraplegin type; spastic paraplegia 7; spastic paraplegia type 7; SPG7
Parent terms: is a autosomal recessive disease; is a hereditary spastic paraplegia
Evidence codes: EXP inferred from experiment; IAGP association of genotype and phenotype; ISS sequence or structural similarity

Genes annotated directly (2):
- MUTYH (mutY DNA glycosylase): IAGP from ClinVar
- SPG7 (SPG7 matrix AAA peptidase subunit, paraplegin): EXP from CTD; IAGP from ClinVar; IAGP from OMIM; 27 more
